Organism: Homo sapiens
Source: miEAA, NPInter mature

microRNAs (14):
hsa-miR-1278, hsa-miR-1290, hsa-miR-144-3p, hsa-miR-193b-3p, hsa-miR-194-5p, hsa-miR-2052, hsa-miR-216b-5p, hsa-miR-27a-3p, hsa-miR-27b-3p, hsa-miR-29a-3p, hsa-miR-3127-5p, hsa-miR-3158-3p, hsa-miR-4278, hsa-miR-590-3p

microRNA set: ALDH7A1
